# Carcinoma, Renal Cell

Organism: Homo sapiens
Source: Enrichr library PhenGenI Association 2021
Set type: genes mapped to variants associated with a trait
Resource: https://www.ncbi.nlm.nih.gov/gap/phegeni

Genes (13):
EPAS1, LOC102724265, SSPN, PLD1, PDZD2, ZEB2, MIR1204, PVT1, IFITM9P, ITPR2, SCARB1, CEP85L, CCND1
